# ICD10:F42

Organism: Homo sapiens
Source: DISEASES (Jensen lab), knowledge channel; confidence from 1 to 5

Genes annotated directly (2):
- HTR2A (5-hydroxytryptamine receptor 2A): confidence 5, MedlinePlus
- SLC6A4 (solute carrier family 6 member 4): confidence 5, MedlinePlus
